arterial smooth muscle
Homo sapiens, TISSUES (Jensen lab), knowledge channel; confidence from 1 to 5

Identifier: BTO:0000087
Parent terms: is a smooth muscle; part of artery
Aspect: BrendaTissueOBO

Genes annotated directly: confidence 4, UniProtKB-RC (5):
DENND1A, PDZD11, PHF10, SLC14A1, TCTN1
